Organism: Xenopus laevis
Source: Gene Ontology annotations
Aspect: biological process
Evidence codes: IDA direct assay; IEA electronic annotation; IEP expression pattern; IGI genetic interaction; IMP mutant phenotype; ISS sequence or structural similarity

Genes annotated directly (23):
- igf2.S (insulin like growth factor 2 S homeolog): acts upstream of or within, IDA PMID:11709186
- ascl1.L (achaete-scute family bHLH transcription factor 1 L homeolog): acts upstream of or within, ISS
- cer1.S (cerberus 1, DAN family BMP antagonist S homeolog): acts upstream of or within, IMP PMID:12952900
- nlk.2.S (nemo-like kinase, gene 2 S homeolog): acts upstream of or within, IGI with sox11.S PMID:12047350
- igf2.L (insulin like growth factor 2 L homeolog): acts upstream of or within, ISS
- fgf2.L (fibroblast growth factor 2 L homeolog): acts upstream of or within, IDA PMID:8582276
- mdk.L (midkine L homeolog): acts upstream of or within, ISS
- vangl2.S (VANGL planar cell polarity protein 2 S homeolog): acts upstream of or within, IMP PMID:12074560
- foxd1.L (forkhead box D1 L homeolog): acts upstream of or within, IMP PMID:10096060; IMP PMID:9811586
- igfbp5.L (insulin like growth factor binding protein 5 L homeolog): acts upstream of or within, IMP PMID:11709186
- sox11.S (SRY-box 11 S homeolog): acts upstream of or within, IGI with nlk.2.S PMID:12047350; IMP PMID:12047350
- mdk.S (midkine S homeolog): acts upstream of or within, IMP PMID:9538212
- tet3.S (tet methylcytosine dioxygenase 3 S homeolog): acts upstream of or within, IGI with UniProtKB:K9JHZ4 PMID:23217707
- elavl2.L (ELAV like neuron-specific RNA binding protein 2 L homeolog): acts upstream of or within, IMP PMID:10470646
- grem1.L (gremlin 1, DAN family BMP antagonist L homeolog): acts upstream of or within, IMP PMID:9660951
- sox14.S (SRY-box 14 S homeolog): acts upstream of or within, IEP PMID:18956331
- sox1.S (SRY-box 1 S homeolog): acts upstream of or within, IMP PMID:17056008
- sox2.L (SRY-box 2 L homeolog): acts upstream of or within, IMP PMID:10648237; IMP PMID:9435279
- fbxl17.L (F-box and leucine-rich repeat protein 17 L homeolog): acts upstream of or within, IMP PMID:30190310
- sox21.S (SRY-box 21 S homeolog): acts upstream of or within, IEP PMID:18956331
- zmynd8.S (zinc finger, MYND-type containing 8 S homeolog): acts upstream of or within, IMP PMID:20331974
- tet3.L (tet methylcytosine dioxygenase 3 L homeolog): acts upstream of or within, IGI with tet3.S PMID:23217707
- sox11.L (SRY-box 11 L homeolog): acts upstream of or within, IGI with nlk.2.S PMID:12047350; IMP PMID:12047350

Genes annotated directly: acts upstream of or within, IEA (58):
vldlr.S, pafah1b1.L, pmp22.L, nr2e1.S, crb2.S, lnx2.S, ugt8.L, gdnf.S, neurod4.S, agrn.S, tbc1d23.L, ankle2.L, ugt8.S, dner.L, nr2e1.L, cd9.S, neurod2.S, neurod1.S, rbfox3.S, neurod6.L, ndp.L, slit1.S, sema5b.L, efnb3.L, sema5b.S,
rbfox2.S, crb2.L, rbfox2.L, neurod1.L, dscaml1.L, map1b.S, gdnf.L, nrg1.L, dner.S, neurod4.L, vldlr.L, map1b.L, neurod2.L, pafah1b1.S, celsr1.S, dll4.L, tbc1d23.S, sspo.L, nrn1.L, lnx2.L, nhlh1.L, nhlh1.S, notch2.L, en2.S, map1a.S,
plxna2.S, pmp22.S, ift122.L, sned1.L, plxna2.L, ndp.S, efnb3.S, nrn1.S

Further genes annotated to more specific terms (244):
hspg2.L, ednra.L, sh3rf1.S, camsap1.S, clp1.L, pax6.S, spast.L, baiap2.L, dll1.S, fat4.S, sulf2.S, tshz1.L, prmt1.L, nlgn2.S, qki.S, phactr4.S, lrp6.L, olig2.L, ptf1a.L, igf3.L, rara.S, rab5a.L, nav2.S, hey1.S, bmp7.S,
isl2.S, impact.L, edil3.L, vax2.L, ier3ip1.L, lamb4.L, meis3.S, nlgn3.L, git1.L, mnx1.S, crx.S, clk1.L, plxna3.L, ctnna2.L, dbx1.S, gipc1.L, sox10.L, sema3a.S, vxn.L, git2.L, rac1.L, atat1.S, irx4.L, nr6a1.S, foxb1.S,
git1.S, pak1.S, prdm12.L, mettl14.L, sulf1.L, nlgn4x.S, dmrta2.S, cav1.L, nav1.L, stat3.L, nlgn4x.L, nrp1.L, robo1.L, irx4.S, ephb1.S, sez6l.S, irx1.S, pacsin1.S, hoxd1.S, akirin2.S, reln.L, irx3.S, foxa4.L, nav3.S, crx.L,
pomgnt2.L, slc44a4.L, cirbp.S, fat3.L, sall1.L, sall4.L, app.L, sez6l2.L, dll3.L, ventx2.2.S, foxi1.L, sall4.S, dcc.L, sema3a.L, bcan.S, sclt1.L, pou3f3.S, dcx.S, ventx2.S, pals1.L, bag6.L, not.S, pou3f2.S, ednrb.L, pou3f4.L,
myo7a.L, armc8.L, hesx1.S, prox1.L, dclk2.S, sdc4.S, pou3f1.L, vangl2.L, dbx1.L, bag6.S, phactr4.L, arl3.S, sall1.S, dclk1.S, tmx2.S, slit2.S, fat3.S, lhx1.L, spast.S, id2.L, flrt3.S, camsap3.L, l1cam.S, nckap1.L, ednra.S,
cirbp.L, dll1.L, jag1.L, agtpbp1.L, cdc42.L, irx2.S, polr3e.L, ventx2.2.L, hesx1.L, pak2.L, lrp2.L, mak.L, zpr1.L, robo3.S, id2.S, nav3.L, nlgn3.S, mturn.S, sall3.L, ednrb.S, ventx2.L, lmx1a.L, adam11.L, hes7.L, ercc2.L,
tigd5.L, foxp2.L, eif2b2.L, pou3f2.L, dcx.L, celsr2.L, lmx1a.S, sez6l2.S, llph.S, mnx1.L, sulf1.S, mkx.L, c-answer.L, lmx1b.S, lhx9.S, isl2.L, ednrb2.L, cdc42.S, nyap1.L, srpk2l.L, nav2.L, fgf9.S, camsap2.L, irx3.L, draxin.L,
tfap2b.L, XB5969698.L, pax6.L, zic1.S, irx1.L, ncbp2.L, atoh7.S, pou5f3.3.L, robo3.L, ptprz1.L, notch1.L, shh.L, sdc4.L, dcc.S, sclt1.S, fzd4.S, vsx1.L, dlx2.L, nrp2.S, plxna4.S, irx2.L, ndnf.L, otx2.S, cdh2.L, ncdn.S,
bmp7.L, hes4.S, wnt1.L, ctnnb1.S, not.L, eif2b4.L, gdf6.L, plxna4.L, draxin.S, fzd5.S, sall3.S, robo1.S, ednrb2.S, sulf2.L, fgf13.L, camsap2.S, shh.S, hes4.L, jag1.S, isl1.S, fbxo45.L, dvl2.L, prdm12.S, pou2f1.S, nrp2.L,
cdk5.L, rfx2.S, pou5f3.2.L, ptprz1.S, meis3.L, nlgn2.L, irx5.L, foxn4.S, irx5.S, dclk2.L, abitram.S, wnt11b.L, rita1.L, dclk1.L, rhoa.L, mkx.S, fat4.L, sptbn1.L, hspa5.L

GO term: nervous system development
The process whose specific outcome is the progression of nervous tissue over time, from its formation to its mature state.
Identifier: GO:0007399
Parent terms: is a system development; is a animal gross anatomical part developmental process
Child terms with annotated genes: ensheathment of neurons (2); synapse assembly (8); central nervous system development (108); peripheral nervous system development (1); notochord formation (3); prechordal plate formation (2); nerve development (7); neural tube development (27); neurogenesis (143); autonomic nervous system development (13); synapse maturation (3)
